Organism: Homo sapiens
Source: Enrichr library Rummagene kinases
Set type: gene sets mined from supplementary tables of open-access papers
Resource: https://rummagene.com/

Genes (249):
ABCA13, ABHD12, ABLIM2, ACACB, ACAN, ACRBP, AEBP1, AGAP3, AKR7A2, AKR7A3, AKR7L, AMDHD1, AMOT, AP2A2, AP3D1, ARID3C, ARV1, ASB18, ASPSCR1, ASXL1, ASXL2, ATP2B4, BARD1, BBS5, BCHE,
BCLAF3, BLM, BLNK, BPIFB3, BRCA2, BRD2, BSDC1, C8G, CALML5, CAPN5, CBL, CD177, CDC27, CDKL5, CEMIP2, CEP170, CEP290, CEP95, CES2, CFAP263, CHAF1A, CHD8, CNBD2, CPA5, CPXM2,
CPZ, CSPG4, CTNNA1, DDX27, DHX58, DMD, DNAJC28, DPEP3, DPYS, DZANK1, EEF1D, EHD4, ENOX1, EPHA3, ERCC6, ESR2, F12, FANCD2, FBF1, FLYWCH1, FMN1, FN1, FPGS, FRMPD2, FRMPD2B,
FRYL, GIPC3, GIT2, GLI1, GPBAR1, GPR158, GRID2, GUCY2F, HIPK4, HTRA4, HYDIN, IGFALS, IGSF23, IHO1, IKBKE, IL18R1, ITGA3, KIF27, KIR2DL1, KIR2DL2, KIR2DL3, KIR2DL4, KIR2DL5A, KIR2DL5B, KIR2DP1,
KIR2DS1, KIR2DS2, KIR2DS3, KIR2DS4, KIR2DS5, KIR3DL1, KIR3DL2, KIR3DL3, KIR3DP1, KIR3DS1, KRT39, KRT6A, KRT6B, KRT6C, LGI4, LIG4, LRP2, LRRC18, LRRC32, LZTS2, MACF1, MAML1, MANBA, MAP3K15, MIB1,
MIEN1, MKI67, MRPS5, MS4A8, MST1R, MTRR, MYH15, MYH8, MYL6, MYO10, MYO15A, MYO16, MYO1C, MYO1G, MYOD1, N4BP2, NCAPD2, NDNF, NLRP14, NOC3L, NOTCH4, NR2C1, NR6A1, NRAP, NRIP1,
NUP85, OCRL, OR1N1, PACS1, PCYT1A, PDE5A, PDLIM1, PDZD7, PEG10, PIP4K2C, PITRM1, PKHD1L1, PLA2G3, PLBD2, PLCE1, PLIN2, PLIN4, PNLIPRP2, PNPLA7, PPP4R1, PRC1, PRR12, PSKH1, PTPN23, PTPRU,
PURA, QSOX1, RAB13, REV3L, RFX7, RGS3, RHO, RIC3, RMDN2, RNH1, RPUSD4, RREB1, RSPH6A, RYR1, RYR3, SDK2, SELPLG, SERPINB3, SERPINB4, SHARPIN, SIPA1L2, SLC16A4, SLC26A5, SLC37A4, SLC50A1,
SLC6A16, SLC75A1, SLC9A3, SLFN11, SLFN13, SLIT1, SNX2, SPTBN1, SREBF1, SRSF8, SSC5D, STON1, STON1-GTF2A1L, SYDE1, TAF4, TBCD, TBK1, TC2N, TCF25, TENM2, TLCD5, TNFRSF10A, TNFRSF10B, TNFRSF10C, TNFRSF10D,
TNFRSF18, TRIM2, TRIM38, TRIM60, TRMT13, TRPM1, TSSK1A, TSSK1B, TST, TUBGCP6, UNC13B, UTP4, WASHC4, WDR44, WRAP53, XKR6, XRCC1, ZFHX3, ZKSCAN2, ZMYM6, ZNF318, ZNF526, ZNF670, ZNF706

Set: PMC4051124-1471-2164-15-256-S4.XLSX-WES HSE-TBK1 2-Target TBK1
Study: PMC4051124
